# MP_VASCULAR_INFLAMMATION

Organism: Mus musculus
Source: MSigDB 2026.2.Mm, Mammalian Phenotype Ontology

inflammation of any blood and/or lymphatic vessel

Members (28):
- Lpo (lactoperoxidase)
- Fcgr2b (Fc receptor, IgG, low affinity IIb)
- Adm (adrenomedullin)
- Tusc2 (tumor suppressor 2, mitochondrial calcium regulator)
- Bcl2l11 (BCL2 like 11)
- Ifngr1 (interferon gamma receptor 1)
- Fbn1 (fibrillin 1)
- Timp3 (tissue inhibitor of metalloproteinase 3)
- Tnip1 (TNFAIP3 interacting protein 1)
- Klf15 (Kruppel-like transcription factor 15)
- Tk1 (thymidine kinase 1)
- Il2 (interleukin 2)
- Fas (Fas cell surface death receptor)
- Tgfb1 (transforming growth factor, beta 1)
- Trp53 (transformation related protein 53)
- Il1rn (interleukin 1 receptor antagonist)
- Apoe (apolipoprotein E)
- Pip (prolactin induced protein)
- Ssbp2 (single-stranded DNA binding protein 2)
- Lat (linker for activation of T cells)
- Zfp36 (zinc finger protein 36)
- Gpx7 (glutathione peroxidase 7)
- Trex1 (three prime repair exonuclease 1)
- Pex1 (peroxisomal biogenesis factor 1)
- Ctla4 (cytotoxic T-lymphocyte-associated protein 4)
- Mtap (methylthioadenosine phosphorylase)
- Ptpn22 (protein tyrosine phosphatase, non-receptor type 22 (lymphoid))
- Chd2 (chromodomain helicase DNA binding protein 2)

Exact source: MP:0001864
